Set: Pulmonary hypertension
Species: Homo sapiens
Database: Enrichr library Jensen DISEASES
Set type: genes associated with a disease
Resource: http://diseases.jensenlab.org/

Genes (13):
RAP2B, SLC38A4, FOXF1, ARF3, CRELD1, CPB1, NKX2-6, OR2T3, ATL3, PDE4A, PDZK1IP1, PMPCA, MIR759
